# ZNF677 (zinc finger protein 677)

Organism: Homo sapiens
Source: ChEA3 tissue library, adipose
Content: genes co-expressed with the factor in samples of this tissue

Co-expressed genes (300):
NSRP1, SPEF2, TCEANC2, ZNF431, GABPB2, ZFP14, MPHOSPH8, RBM25, TYW5, C17orf75, CYP4V2, RPAIN, FAM117B, TRMT10B, SEC24B, ARHGEF9, FAM47E, PHACTR4, MLLT10, SCAI, ZKSCAN3, ODF2L, ZNF519, RPS6KB1, ZNF585B,
CEP112, CEP126, ZNF665, RNF115, AK9, GOLGA8R, THAP6, HYKK, FIGN, YIPF6, PTGR2, ARID4A, PUS10, LRTOMT, ABCC9, ZNF347, ZNF738, KLF3, SLC25A30, ZSCAN30, CCDC186, ZNF620, TMEM116, ZNF440, WDR17,
DENND2C, LRRC57, NHSL2, ZNF136, DNAL1, KAT6B, NCBP3, NSD3, GOLGB1, GOSR1, FOXJ3, TTLL7, ZNF587, ZNF667, GOLGA4, SMC3, EPB41L4A, DGKE, ZNF713, UACA, USP13, ZNF789, RBSN, ZNF7, RBM28,
ZNF558, ATXN3, GPATCH8, ZMYM6, PACRGL, ZNF791, QTMAN, CCDC91, MOB3B, ZNF470, KRIT1, SLC2A11, ZNF134, FAM241A, SENP7, LYRM7, GFOD2, TJP1, SLK, KCNG4, ZNF639, RNPC3, DICER1, SCRN3, ZNF684,
ZNF549, RNF38, OLA1P3, CDC73, CD2AP, UBN2, ZC3H14, TPR, KIF3A, CLNK, TMEM192, SCAND2P, SDR42E1, RP11-797H7.1, USF3, HRH4, ZNF439, CCDC125, SERINC3, PPIG, ZNF554, NKTR, SMARCA2, ZNF660, TENM1,
THUMPD1, SYNRG, ACADSB, HYPK, PIAS1, SEPTIN7P2, PCM1, MRTFB, ZDHHC21, BRAP, SACK1F, ZNF532, CCDC150, ZMYM5, CYB5R5, BLOC1S6, ZNF280D, SLC35E3, MTND5P1, ZNF175, ACBD5, RNFT2, CASP10, SP1, ZNF606,
KIF16B, ADAT2, C4orf36, DDX18, GMEB1, SSBP2, MED14, IGSF10, CEP135, CWF19L2, CAPS2, NCOA7, ZNF737, KPNA5, CCL28, ADAMTSL3, C12orf76, SLC19A4P, PER3, FBXL20, PAAF1, ABI2, OGA, ZC3H8, TBC1D8B,
CYSLTR1, DRC8, ZNF793, OPHN1, DPP8, ZBTB8A, PRR3, KLHL6, OR7D2, ZGRF1, COPS7B, LRRK1, CTD-2245F17.3, EYS, CNOT4, ORC4, MYSM1, ARHGAP21, KLHL3, ITSN2, ZC3H13, CLIP1, PRRG4, CYP2B7P, PRDM2,
DDX46, SRRM1, GGNBP2, TMC7, CFLAR, TFDP2, UTS2B, SULT1B1, ASTN2, CCDC158, ZNF273, ZNF556, MIPOL1, BCL2L15, CCSER2, POU2AF1, YTHDC1, ZNF33A, FSIP2, TBP, ABHD12B, ZNF41, SGSM1, SOX5, HELB,
NOS1, KCNB1, MROH7, ELK4, DMAC2L, RP11-231P20.2, TMEM106B, CFAP54, CRX, ZNF605, ZC3H12D, CEP95, FIRRM, PCDH11X, TAF8, MAPKAPK5, KIF6, FAM228B, GPR155, AFF1, CCT6B, PCSK5, KIAA1328, CEACAM22P, RP5-1000K24.2,
MTCO1P1, RPAP2, SH3D19, DCDC1, PARP15, NR2C2, PLEKHM3, SLC24A4, CA5A, NEXMIF, R3HDM1, AC110926.4, SLC35A3, C9orf85, TMEM45A, ATP9B, PCBD2, ZNF674, PNN, ZKSCAN8, GPR82, CXorf38, HHLA1, AKAP11, AL023806.1,
TMEM182, RSF1, ZNF507, MOBP, PPIP5K2, GOLGA6L5P, TAPT1, IDO2, MDM4, HHLA2, IFT81, POLK, MAS1, ZNF675, FRK, CALB1, EFHC1, FNBP1L, BTBD7, LRRC8C, DZANK1, ANKHD1-EIF4EBP3, GABRP, GABRB2, SLC6A20
